Organism: Drosophila melanogaster
Source: FlyEnrichr library GO Cellular Component 2018
Set type: genes annotated to a Gene Ontology cellular component

Genes (14):
ADD1, Atf-2, Cp190, Elba2, HP4, mod(mdg4), Nup50, Nup98-96, pho, Psc, Rif1, Spps, Su(var)205, Ubi-p5E

Set: polytene chromosome band (GO:0005704)
